SHOX (SHOX homeobox)
Homo sapiens, ChEA3 tissue library, all tissues

Content: genes co-expressed with the factor in samples of this tissue

Co-expressed genes (300):
RPSAP48 BTBD7P1 HNRNPA1P54 RP11-38O23.4 PPARA SPATA4 NEUROD2 KLLN GDPGP1 DNASE1 ZNF26 ZNF414 PCDHB1 RP4-569D19.5 RAB12 LRRC69 PLEKHA3 ZNF688 SLC60A2P1 RP11-93O17.2 TPH1 LMOD3 MARVELD2 NDUFV3 GBP1P1
CHST5 KCNJ2 KCNJ3 LIPH CNNM2 HEPACAM RPS6KA6 MTHFD2P1 NPM1P40 GMFB FOXP1 SINHCAFP3 RP11-354K4.1 ZNF397 SPATA17 CACNA1D USP8 AC006509.7 SLITRK5 BMPR1B SLC25A48 RP11-44M6.3 HTATSF1P1 NEGR1 CACNA1A
ZNG1C RP11-113I24.1 NTNG1 PDZD7 PGBD4 ARID3A PLD5 BPNT1 HS3ST1 TNFSF13B PDGFA BTN3A2 FAM184B EMX2 SLITRK4 LPIN3 NOG MIX23 STAG2 TTC28 HMGN1P14 ATAD3C SAG CTD-2521M24.4 TRIM72
LIN52 RSKR ARHGEF26 FADS3 FAM124A S1PR2 ZC3H8 NEK8 ME2 CNR2 MOGAT3 HNRNPA1P40 APOOL DCUN1D3 PCNX2 NABP1 RP11-179A10.2 RP1-34L19.1 RPLP0P2 RP11-628J14.1 CMB9-22P13.1 MLLT3 YIPF4 ZNF557 ZBTB8B
PPM1N LRTM1 RP11-229P13.2 ZBTB8A RP5-994D16.11 OSBPL6 PRRG3 GPR85 ALG14 LRRC37A RBM22P2 MIXL1 GPM6A MRPS23 MYO3B ZBTB20 ZNF302 AC000367.1 RNF168 COMMD4 NEUROD1 KCNJ15 SIX3 COA8 RNF122
APOBEC3D PTGIR NIFKP4 RP11-24B13.2 DPP6 FGF8 OXA1L RP13-93L13.2 RRN3P3 IRF2BPL TSLIG1 LCMT2 GJD2 GPR35 SULT1A1 RP11-154D6.2 SLC2A4 USP27X SUZ12P1 CA5A SEZ6 MMAB RP3-499B10.3 RHD CHST12
SLC9A4 LYPD4 ZNHIT1 DNMT3A GPLD1 MYO15A AFMID SLC25A45 MMACHC MARCKSL1P2 ZNF70 WIPF3 PDE11A RP11-358L22.2 RAD54L2 NEDD4L SCUBE1 RP11-484L7.1 ZNF891 SCAND2P WIPF2 MAFF KB-1980E6.2 TTC39C MYO10
CDKL1 ZNF578 KIAA1210 AP1M1 CEP41 TSLIG3C RP11-473P24.2 LRAT CD47 ZNF320 RP11-43P5.1 RNF150 FGF23 TIMM50 RPGRIP1 MARVELD3 RP11-617J18.1 TFAP4 PPIL6 VRK3 PARD6B CPEB1 ZNF527 FBXL18 MAVS
SFI1 ZNF347 U2AF1L4 MEMO1 RGS9 AL354828.2 RP11-307A17.2 UBTFL9 CTD-2299E8.1 ATP1A4 GTF2IP13 CEP43 SRGAP1 PAQR7 PLAG1 HERC2P5 HERC2P8 GPALPP1 XPNPEP3 RP11-111M22.2 RPS3AP46 RP5-928E24.4 CRPPA NEDD9 TRIM73
FBXL17 MAST4 NPFFR1 MACC1 AC073055.2 C4orf36 RP11-325O24.5 METTL2A BCDIN3D MS4A2 SCLY SENP2 RP11-503N18.5 DAW1 Z97634.3 RHBG RPS6KA5 ABC7-42418200C9.1 SLC3A1 MORC2 SPINK9 CCNB3P1 AC073065.3 BROX RNASEH2B
KCNG4 RILPL1 AC156455.2 TTC7B ZNF793 HINFP ZNF66 SCYL3 ZNG1E CATSPERG USHBP1 TCF23 TMEM266 FAM221A GAREM1 NICOL1 RP11-290O12.1 PPM1K SCIN AVL9 PLCE1 SLC35E3 ZNF556 MED19 AC091493.1
MGC2752 PSG2 DMWD RAD52 GTF2H5 MORN3 ZNF419 FGF18 TMEM68 ZNF713 RPL27A SNRNP35 ERCC4 KCNMB1 OR9Q1 SENP7 GON4L C5AR2 PIAS2 RIC3 EFCAB11 DYDC1 CHST6 TRIM41 ZNF665
